Organism: Homo sapiens
Source: Human Phenotype Ontology gene annotations
Further genes annotated only to more specific terms: 2104

Genes with this phenotype in their diseases (7):
- HBB (hemoglobin subunit beta): Sickle cell anemia (ORPHA:232, occasional)
- LMNA (lamin A/C): Restrictive dermopathy (ORPHA:1662, very frequent)
- PTEN (phosphatase and tensin homolog): Cowden syndrome 1 (OMIM:158350)
- LMX1B (LIM homeobox transcription factor 1 beta): Nail-patella syndrome (ORPHA:2614, very rare)
- TEK (TEK receptor tyrosine kinase): Blue rubber bleb nevus syndrome (ORPHA:1059, frequent)
- SLC18A2 (solute carrier family 18 member A2): Brain dopamine-serotonin vesicular transport disease (ORPHA:352649, very frequent)
- ZMPSTE24 (zinc metallopeptidase STE24): Restrictive dermopathy (ORPHA:1662, very frequent)

Phenotype: Abnormality of the vasculature
An abnormality of the vasculature.
Identifier: HP:0002597
Synonyms: Abnormality of blood vessels; Vascular abnormalities
Parent terms: is a Abnormality of the cardiovascular system
Child terms with annotated genes: Abnormality of the pulmonary vasculature (248); Abnormality of the hepatic vasculature (99); Abnormality of the vasculature of the eye (454); Vascular skin abnormality (610); Abnormal vascular morphology (1221); Abnormal vascular physiology (371); Vascular neoplasm (161); Abnormality of the lymphatic system (822)
